Organism: Homo sapiens
Source: DisGeNET, all sources
Class: Disease or Syndrome

Score 0.3 or more (1):
CAV3

Score below 0.1, mostly text-mined (5):
- FASN (fatty acid synthase)
- DYSF (dysferlin)
- CDC42BPA (CDC42 binding protein kinase alpha)
- CHPT1 (choline phosphotransferase 1)
- DHDDS (dehydrodolichyl diphosphate synthase subunit)

Disease: Rippling muscle disease
UMLS: C1853698
